MP:0002727 decreased circulating insulin level
Mus musculus, Enrichr library MGI Mammalian Phenotype 2017

Set type: genes associated with a phenotype

Genes (240):
Actb, Adcy3, Adcyap1r1, Adipor2, Afap1l2, Agap1, Ahsg, Akap5, Akt2, Alox12e, Ank2, Ap4e1, Apbb2, Apoa2, Apom, Arrdc3, Dok1, Azin2, Bach2, Bad, Bag3, Baiap2, Bcat2, Bglap, Bmal1,
C1qtnf5, C3, Cacna1b, Cacna1d, Caskin1, Caskin2, Cbl, Ccdc80, CCL13, Ccl9, Cd38, Cdk4, Cdkal1, Cdkn1a, Cebpb, Cers6, Cert1, Chn1, Chrm3, Cldn19, Cnr1, Col1a1, Col5a3, Crbn, Crtc2,
Csf2, Cxcl14, Cyb5r4, Cyba, Cyp11b1, Cyp27a1, Daam2, Dixdc1, Dmap1, Dnajb9, Dnase1l2, Dpm3, Draxin, E2f1, Eif2ak3, Eif2s1, Elovl6, Emx1, Epgn, Ercc1, Fabp1, Fabp4, Ffar2, Fgf23, Foxa1,
Foxi2, Foxo6, Fpr1, Fto, G0s2, Gatm, Gcg, Gcgr, Ghr, Gipr, Glis3, Glo1, Glp1r, Gnas, Gpam, Gpd2, Gpr68, Gprc6a, Gpx1, Gsk3b, Gys2, Helz2, Hif1an, Hmga1, Hmgn3,
Hnf1a, Hrh1, Hspa5, Hspb3, Htr2c, Il10, Ildr2, Inpp5k, Inppl1, INS, Insl5, Ip6k1, Ivl, Kcna3, Kcnj11, Kiss1r, Kl, Klb, Klf9, Mafa, Krt9, Lclat1, Lepr, Lmna, Lrp5,
Lypd6b, Macrod2, Gck, Gckr, Mapk8, Mark2, Mark3, Mbd5, Mchr1, Mgam, Mgat4a, Mgll, Mogat2, Mstn, Mag, Mtss2, Naaa, Ncoa3, Ncor2, Negr1, Nfe2l1, Nos3, Npy2r, Npy6r, Nr1h4,
Nr2c2, Oma1, Onecut1, Panx3, Pask, Pcdh18, Pcgf2, Pcsk1, Pcsk2, Pde10a, Pdx1, Peli1, Pfkm, Phox2a, Pik3r1, Pik3r2, Pla2g1b, Plcb2, Pls3, Pnlip, Pop4, Pparg, Ppargc1a, Ppbp, Prkaa2,
Prkab1, Prkar2b, Prom2, Ptpn1, Ptpn11, Pttg1, Rab3ip, Ralgapb, Rapgef3, Rasgrf1, Rbm4, Rims2, Rln3, Rps6, Rps6kb1, Rspo1, Samd4, Scd1, Scx, Sdc3, Sec61a1, Serp1, Sertad2, Sgms1, Spp1,
Sgpp2, Sh2b2, Sidt2, Sik3, Sirt1, Sirt6, Slc13a5, Slc19a2, Slc25a13, Slc2a2, Slc30a8, Slc5a1, Slc5a2, Slc6a19, Slc9b2, Slurp1, Sox4, Sra1, Stx16, Stx19, Tbc1d4, Tcf7l2, Tfec, Tgfb1, Tgm2,
Thbs1, Thpo, THUMPD3-AS1, Tlr2, Tlr4, Tmem119, Tnf, Tram2, Trh, Trim37, Ucn3, Ush1c, Vti1a, Wfs1, Zbtb20
